Organism: Caenorhabditis elegans
Source: WormEnrichr library GO Biological Process GeneRIF Predicted zscore
Set type: genes predicted for the term from their co-expression with genes already linked to it

Genes (200):
unc-77, rpy-1, apa-2, lin-17, ptl-1, dmsr-8, frm-8, K09F5.6, ten-1, magi-1, unc-103, cha-1, gpa-7, mgl-3, nlr-1, zfh-2, dgk-1, klp-4, unc-2, daf-3, kcnl-1, grk-2, gar-2, trk-1, olrn-1,
rbc-1, gogo-1, B0198.3, mfsd-6, kvs-3, unc-13, unc-7, klc-2, lgc-39, unc-73, toe-4, ptp-1, abts-3, max-1, nsy-1, M03C11.1, F54C8.6, kpc-1, che-12, nca-2, clh-2, tbc-16, Y64G10A.7, daf-5, Y43F8C.3,
grk-1, cls-3, F32B5.7, C34F6.10, plx-2, rig-3, gpcp-1, nhr-157, slo-1, plc-1, ldb-1, lin-14, mig-38, C03H5.6, K05F1.6, gei-8, spc-1, unc-9, eat-4, Y39G10AR.11, pitp-1, tmc-1, H10E21.5, egl-2, egl-10,
dpy-21, R04E5.8, jip-1, jph-1, unc-79, zag-1, lrk-1, jac-1, ctbp-1, gpb-1, F10E7.9, pde-4, tax-6, sipa-1, pll-1, bug-1, F54G2.1, DH11.5, trp-2, mpz-1, fmil-1, exc-7, dgk-3, unc-44, lin-2,
twk-2, unc-18, rimb-1, tub-2, ZK287.1, syg-1, M02E1.1, dyn-1, miz-1, F28E10.1, pdfr-1, plx-1, inx-1, gbb-1, rhgf-1, mgl-2, pde-1, sup-37, ptp-3, cfi-1, arcp-1, hif-1, unc-64, let-526, unc-16,
cpna-5, che-3, ncx-4, unc-36, H11E01.3, ilcr-1, qui-1, gap-1, dip-2, dep-1, exp-2, unc-14, madd-2, mig-39, tbc-8, wdfy-3, unc-33, nhr-1, sad-1, rgs-6, ckr-2, pde-3, cdh-1, myrf-2, unc-41,
glc-3, Y54G2A.26, sma-9, zoo-1, cest-19, attf-4, syd-1, ida-1, unc-51, W03G11.4, unc-80, tpa-1, cdka-1, egl-19, hda-4, unc-70, ddr-2, T28D6.4, lev-10, aex-3, unc-53, shn-1, camt-1, cla-1, jnk-1,
tba-5, egl-8, dgk-5, rpm-1, rig-1, nep-11, T28D6.5, kcnl-3, unc-31, ncam-1, nrx-1, frm-3, zfp-1, F46H5.4, lad-2, dop-5, lin-59, unc-10, nep-21, rbf-1, C24A8.6, seb-3, unc-104, marc-5, gfrl-1

Gene set: negative regulation of cellular catabolic process (GO:0031330)
